Organism: Xenopus laevis
Source: Alliance of Genome Resources disease annotations
Further genes annotated only to more specific terms: 1504
Evidence codes: IEA electronic annotation

Associated genes (32):
- ace.L (angiotensin I converting enzyme L homeolog): implicated via orthology, IEA based on ACE (Hsa)
- bdkrb2.L (bradykinin receptor B2 L homeolog): implicated via orthology, IEA based on BDKRB2 (Hsa)
- bdkrb2.S (bradykinin receptor B2 S homeolog): implicated via orthology, IEA based on BDKRB2 (Hsa)
- bdnf.L (brain-derived neurotrophic factor L homeolog): marker via orthology, IEA based on BDNF (Hsa)
- bdnf.S (brain-derived neurotrophic factor S homeolog): marker via orthology, IEA based on BDNF (Hsa)
- clasp1.L (cytoplasmic linker associated protein 1 L homeolog): implicated via orthology, IEA based on CLASP1 (Hsa)
- clasp1.S (cytoplasmic linker associated protein 1 S homeolog): implicated via orthology, IEA based on CLASP1 (Hsa)
- edn1.L (endothelin 1 L homeolog): marker via orthology, IEA based on EDN1 (Hsa)
- edn1.S (endothelin 1 S homeolog): marker via orthology, IEA based on EDN1 (Hsa)
- ephx1.L (epoxide hydrolase 1, microsomal (xenobiotic) L homeolog): implicated via orthology, IEA based on EPHX1 (Hsa)
- ephx1.S (epoxide hydrolase 1, microsomal (xenobiotic) S homeolog): implicated via orthology, IEA based on EPHX1 (Hsa)
- f5.L (coagulation factor V (proaccelerin, labile factor) L homeolog): implicated via orthology, IEA based on F5 (Hsa)
- gata1.L (GATA binding protein 1 L homeolog): marker via orthology, IEA based on GATA1 (Hsa)
- gata1.S (GATA binding protein 1 S homeolog): marker via orthology, IEA based on GATA1 (Hsa)
- gstp1.L (glutathione S-transferase pi 1 L homeolog): implicated via orthology, IEA based on GSTP1 (Hsa)
- il16.L (interleukin 16 L homeolog): marker via orthology, IEA based on IL16 (Hsa)
- il16.S (interleukin 16 S homeolog): marker via orthology, IEA based on IL16 (Hsa)
- il6r.L (interleukin 6 receptor L homeolog): implicated via orthology, IEA based on IL6R (Hsa)
- il6r.S (interleukin 6 receptor S homeolog): implicated via orthology, IEA based on IL6R (Hsa)
- mbl2.L (mannose binding lectin 2 L homeolog): implicated via orthology, IEA based on MBL2 (Hsa)
- mx1.L (MX dynamin-like GTPase 1 L homeolog): marker via orthology, IEA based on MX1 (Hsa)
- ptger3.L (prostaglandin E receptor 3 L homeolog): implicated via orthology, IEA based on PTGER3 (Hsa)
- ptger3.S (prostaglandin E receptor 3 S homeolog): implicated via orthology, IEA based on PTGER3 (Hsa)
- ptgs2.L (prostaglandin-endoperoxide synthase 2 L homeolog): implicated via orthology, IEA based on PTGS2 (Hsa)
- ptgs2.S (prostaglandin-endoperoxide synthase 2S homeolog): implicated via orthology, IEA based on PTGS2 (Hsa)
- sftpa1.L (surfactant protein A1 L homeolog): implicated via orthology, IEA based on SFTPA1 (Hsa)
- tlr2.L (toll like receptor 2 L homeolog): marker via orthology, IEA based on TLR2 (Hsa)
- tlr2.S (toll like receptor 2 S homeolog): marker via orthology, IEA based on TLR2 (Hsa)
- tnf.L (tumor necrosis factor L homeolog): marker via orthology, IEA based on TNF (Hsa)
- tnf.S (tumor necrosis factor S homeolog): marker via orthology, IEA based on TNF (Hsa)
- vdr.L (vitamin D receptor L homeolog): implicated via orthology, IEA based on VDR (Hsa)
- vdr.S (vitamin D receptor S homeolog): implicated via orthology, IEA based on VDR (Hsa)

Disease: respiratory system disease
A disease of anatomical entity that located in the respiratory system which extends from the nasal sinuses to the diaphragm.
Identifier: DOID:1579
Synonyms: respiratory disease; respiratory system diseases
Parent terms: is a thoracic disease
Child terms with annotated genes: lower respiratory tract disease (1328); respiratory allergy (389); autosomal recessive cutis laxa type IC (1); asphyxia neonatorum (4); tracheal disease (10); influenza (33); Ciliary Motility Disorders (61); Respiratory Tract Fistula (6); Respiratory Tract Neoplasms (729); Respiration Disorders (187); Respiratory System Abnormalities (10); Respiratory Tract Infections (347); upper respiratory tract disease (379)
